Organism: Homo sapiens
Source: Enrichr library Rare Diseases AutoRIF ARCHS4 Predictions
Set type: genes associated with a disease
Resource: https://amp.pharm.mssm.edu/geneshot/

Genes (200):
PLXND1, S100A11, FLII, TICAM1, NPL, ELL, CD4, LASP1, TNFAIP2, PILRA, RNF19B, FTL, DHX58, TNFRSF1B, TGOLN2, PXDC1, AMPD3, PRKCD, CLCN7, STAT6, MMP14, CTDSP1, HELZ2, LRP1, SDF4,
RRBP1, PLEKHO2, ARHGAP31, LMNA, TGFBR2, SZRD1, SIRPA, WDR1, SLC15A3, MGAT1, TIMP2, MYH9, FLVCR2, ARHGEF11, GRN, LILRB2, PFKFB3, ZYX, PI4K2A, TNIP1, SLC16A3, ARAP1, LILRB4, OSCAR, NFKB1,
IFNGR2, NCF2, RNH1, MVP, NUCB1, CTSA, ICAM1, TBC1D2, TRIP10, PIK3R5, SBNO2, ACSL1, SQOR, IGF2R, RAPGEF1, CREG1, C1QC, TMEM63B, GAK, GNAI2, RAB7B, NECTIN2, H6PD, KHNYN, TLN1,
GRAMD1A, TBC1D2B, CTSB, SOCS3, ENG, WDR81, LACTB, ELF4, RAB35, HCK, CTSD, EHD1, SQSTM1, TLR2, METRNL, PICALM, MYO9B, PLXNB2, FCGRT, TFE3, TNFRSF1A, MAN2B1, ZC3H12A, IER3, TPCN1,
FOSL2, SRXN1, GPR84, CAPNS1, CHMP4B, MOGS, RIPK1, FAM20C, TGFB1, LHFPL2, ABCC1, UNC93B1, NFKB2, HEXB, TPD52L2, ANO6, TSPAN4, STK40, SEPTIN9, PPP1R18, LRP10, CAPZB, CHPF2, CCR1, FURIN,
MAP2K3, CD81, TPP1, LAMP1, CD14, CCR5, AP5B1, RELB, PLEKHM2, ACTN1, DRAM1, RRAS, ARHGEF2, SEC61A1, SNX9, NAGLU, UPF1, TRIM25, NDST1, MAPKAPK2, B4GALT5, RAB20, MOB3C, NINJ1, CSF1R,
PIM3, APH1A, CD68, SPSB1, MYO1C, GNS, TNS3, GRINA, SLC38A10, SPHK1, LITAF, TCIRG1, OGFR, TMBIM1, SRC, INF2, PNPLA6, EMILIN2, IL13RA1, ITGB5, RXRA, PLAUR, PDCD1LG2, PTPN1, ANXA11,
PPARD, ISY1-RAB43, STAB1, TOM1, ABCD1, VASP, CTSL, CTSZ, SIGLEC9, ZDHHC5, RAB5C, BCL3, EHD4, CEBPB, TMEM127, MMP19, EHBP1L1, PSAP, PACSIN2, TYMP, MSC, STX11, NIBAN2, SIGLEC1, GAA

Gene list: Plasminogen activator inhibitor type 1 deficiency
